GO term: postsynaptic density, intracellular component
Species: Xenopus tropicalis
Database: Gene Ontology annotations
Description: A network of proteins adjacent to the postsynaptic membrane forming an electron dense disc. Its major components include neurotransmitter receptors and the proteins that spatially and functionally organize neurotransmitter receptors in the adjacent membrane, such as anchoring and scaffolding molecules, signaling enzymes and cytoskeletal components.
Identifier: GO:0099092
Parent terms: is a postsynaptic specialization, intracellular component; part of postsynaptic density
Aspect: cellular component
Evidence codes: IBA biological aspect of ancestor

Genes annotated directly (2):
- prr7 (proline rich 7 (synaptic)): is active in, IBA
- tanc1 (tetratricopeptide repeat, ankyrin repeat and coiled-coil containing 1): is active in, IBA
